Heart failure with reduced ejection fraction [HFrEF]
Homo sapiens, DisGeNET, all sources

UMLS: C4509223
Class: Disease or Syndrome

Score below 0.1, mostly text-mined (9):
- AGT (angiotensinogen)
- MS4A1 (membrane spanning 4-domains A1)
- ACE (angiotensin I converting enzyme)
- IGF1 (insulin like growth factor 1)
- IGFBP1 (insulin like growth factor binding protein 1)
- PPP1R12A (protein phosphatase 1 regulatory subunit 12A)
- REN (renin)
- SOD2 (superoxide dismutase 2)
- KRT20 (keratin 20)
